Organism: Drosophila melanogaster
Source: Alliance of Genome Resources disease annotations
Evidence codes: IEA electronic annotation

Associated genes (1):
- CG30016 (uncharacterized protein): implicated via orthology, IEA based on TTR (Hsa), Ttr (Mmu)

Disease: hereditary systemic amyloidosis 1
An amyloidosis that is characterized by a loss of sensation in the extremities, cardiomyopathy, nephropathy, vitreous opacities, and CNS amyloidosis resulting from abnormal deposits of amyloid protein in the body's organs and tissues and has material basis in autosomal dominant inheritance of mutations in the TTR gene.
Identifier: DOID:0050638
Synonyms: amyloidogenic transthyretin amyloidosis; ATTR amyloidosis; ATTRm amyloidosis; Corino de Andrade's disease; familial transthyretin amyloidosis; familial transthyretin cardiac amyloidosis
Parent terms: is a autosomal dominant disease; is a heart disease; is a Familial Amyloid Polyneuropathies
